Phenotype: histone H2A ubiquitin ligase activity
Species: Danio rerio
Database: ZFIN single-gene phenotypes, by affected structure or process
Description: Catalysis of the transfer of ubiquitin to a histone H2A substrate.
Identifier: GO:0141053
Parent terms: is a histone ubiquitin ligase activity
Aspect: molecular function

Genes whose perturbation gives this phenotype (1):
- rnf2 (ring finger protein 2): (disrupted) rnf2<ibl30/ibl30> ZDB-PUB-120529-34; (disrupted) rnf2<ibl31/ibl31> ZDB-PUB-120529-34
